Organism: Canis lupus familiaris
Source: Gene Ontology annotations
Aspect: molecular function
Evidence codes: IBA biological aspect of ancestor; IEA electronic annotation

Genes annotated directly (1):
- MLYCD: enables, IEA; IBA

GO term: malonyl-CoA decarboxylase activity
Catalysis of the reaction: malonyl-CoA = acetyl-CoA + CO2.
Identifier: GO:0050080
Parent terms: is a carboxy-lyase activity
